ABplaaaa
Caenorhabditis elegans, Alliance of Genome Resources curated wild-type expression

embryonic cell

Identifier: WBbt:0006584
Parent terms: is a embryonic cell

Genes expressed here (5):
- hlh-2 (Helix-loop-helix protein hlh-2): (Nematoda Life Stage, immunohistochemistry) PMID:9187144
- ten-1 (EGF-like domain-containing protein;Teneurin-1;Tox-GHH domain-containing protein): (Nematoda Life Stage, in situ reporter) PMID:15936327
- egl-18 (Putative transcription factor egl-18): (Nematoda Life Stage, in situ reporter) PMID:11532911
- pes-1 (Forkhead box protein pes-1): (Nematoda Life Stage, in situ reporter) PMID:8162851
- elt-6 (Transcription factor elt-6): (Nematoda Life Stage, in situ reporter) PMID:11532911
